Disease: Leukemia, Monocytic, Chronic
Species: Homo sapiens
Database: DisGeNET, all sources
UMLS: C0023466
Class: Neoplastic Process

Score 0.3 or more (18):
- NQO1 (NAD(P)H quinone dehydrogenase 1)
- MECOM (MDS1 and EVI1 complex locus)
- HDAC2 (histone deacetylase 2)
- KMT2A (lysine methyltransferase 2A)
- RAD21 (RAD21 cohesin complex component)
- SMARCD2 (SWI/SNF related BAF chromatin remodeling complex subunit D2)
- SPI1 (Spi-1 proto-oncogene)
- PRDX2 (peroxiredoxin 2)
- TOP2B (DNA topoisomerase II beta)
- VEGFA (vascular endothelial growth factor A)
- SMC1A (structural maintenance of chromosomes 1A)
- SMC3 (structural maintenance of chromosomes 3)
- STAG2 (STAG2 cohesin complex component)
- SETBP1 (SET binding protein 1)
- AGO2 (argonaute RISC catalytic component 2)
- GSKIP (GSK3B interacting protein)
- ATG2B (autophagy related 2B)
- KMT2E (lysine methyltransferase 2E (inactive))
